lipid carrier activity
Dictyostelium discoideum, Gene Ontology annotations

Directly binding to a specific lipid and delivering it either to an acceptor molecule or to a specific location.

Identifier: GO:0005319
Parent terms: is a molecular carrier activity
Child terms with annotated genes: lipid transfer activity (27); intramembrane lipid carrier activity (18)
Aspect: molecular function
Evidence codes: IBA biological aspect of ancestor; IEA electronic annotation

Genes annotated directly (2):
- DDB_G0276657 (hypothetical protein): enables, IEA
- npcA (Niemann-Pick C type protein): enables, IEA

Genes annotated directly: enables, IBA (11):
abcA1 abcA10 abcA11 abcA2 abcA3 abcA4 abcA5 abcA6 abcA7 abcA8 abcA9

Further genes annotated to more specific terms (41):
- DDB_G0293626 (DUF590 family protein)
- atg9 (autophagy protein 9)
- DDB_G0282959 (P-type ATPase)
- DDB_G0293606 (cellular retinaldehyde binding/alpha-tocopherol transport family protein)
- atp9b (ATPase, class II, type 9B)
- DDB_G0292622 (hypothetical protein)
- DDB_G0269380 (P-type ATPase)
- tipC (hypothetical protein)
- DDB_G0281401 (P-type ATPase)
- slmo (slowmo family protein)
- DDB_G0275535 (phospholipid-translocating P-type ATPase family protein)
- DDB_G0271086 (hypothetical protein)
- DDB_G0275287 (hypothetical protein)
- DDB_G0268704 (hypothetical protein)
- DDB_G0272406 (hypothetical protein)
- DDB_G0275871 (phospholipid-translocating P-type ATPase family protein)
- vps13F (vacuolar protein sorting-associated protein 13 family protein)
- DDB_G0278461 (hypothetical protein)
- vps13A (vacuolar protein sorting-associated protein 13 family protein)
- DDB_G0286891 (P-type ATPase)
- DDB_G0272144 (hypothetical protein)
- DDB_G0276375 (phospholipid-translocating P-type ATPase family protein)
- osbH (oxysterol binding family protein, member 8)
- pitC (phosphatidylinositol transfer protein)
- DDB_G0276541 (P-type ATPase)
- vps13E (vacuolar protein sorting-associated protein 13 family protein)
- DDB_G0268384 (hypothetical protein)
- pitD (phosphatidylinositol transfer protein)
- vmp1 (TMEM49 family protein)
- DDB_G0267942 (GRAM domain-containing protein)
- DDB_G0267752 (hypothetical protein)
- DDB_G0289915 (hypothetical protein)
- pitB (hypothetical protein)
- DDB_G0274775 (hypothetical protein)
- DDB_G0275959 (cellular retinaldehyde-binding/triple function domain-containing protein)
- pitA (hypothetical protein)
- vps13D (vacuolar protein sorting-associated protein 13 family protein)
- rsc5 (cellular retinaldehyde-binding/triple function domain-containing protein)
- vps13B (hypothetical protein)
- DDB_G0292832 (hypothetical protein)
- DDB_G0275795 (PH domain-containing protein)
